# ZNF32 (zinc finger protein 32)

Organism: Homo sapiens
Source: ChEA3 tissue library, muscle
Content: genes co-expressed with the factor in samples of this tissue

Co-expressed genes (300):
MTLN, CRADD, ACYP2, C15orf61, PRADC1, HAX1, SNAPIN, EOLA1, ADSL, COA6, PRKRA, FUNDC2, ETFRF1, SNAPC5, SMIM20, AKTIP, AAMDC, COXFA4, SDHD, LIN7B, DNAJC19, RPP25L, DUSP13B, COX7B, PRKAG1,
MRPL14, RP11-178C3.1, GTF3A, PSMD7, NDUFB3, ZC3HC1, XTBD1, MKKS, MRPS18B, FIS1, TMEM11, RITA1, SDHB, NDUFAB1, MRPS7, EMC9, MRPL40, APIP, NDUFB2, C10orf143, MRPS9, DEXI, DHRS7C, TIMMDC1, COA8,
CYSTM1, RWDD2B, GCSHP5, COQ9, PGAM2, COX8A, MRPL35, MRPL33, COQ3, NINJ2, SUCLG1, UQCR11, NDUFC1, ATP5PD, NDUFB7, PLGRKT, RP11-451G4.2, MRPS24, COPS4, MRPS35, FMC1, NDUFS3, POLR3GL, ENSA, FBXO6,
LSMEM1, COX16, NDUFB5, LTAP1, MRPL11, SNRNP25, MLX, NDUFAF1, MICOS13, SIRT4, NARS2, PAM16, MRPS10, ZBED1, CHCHD4, UQCRFS1, SMIM19, MRPS33, IGBP1, NDUFS4, UBL4A, MPC1, UQCRQ, HOXA10, MRPL34,
MRPL1, MRPL58, ATP5MC1, ANXA7, ISCA1, NDUFB4, POLR2I, BOLA3, SPATA24, ST3GAL3, KRT8P12, MRPL16, IDI2, LSM10, ZNF511, MRPS18A, NDUFA13, EIF3K, MED11, DDO, FAM220A, NDUFB10, ATP5PO, TIMM21, BTBD6,
MGST2, DCUN1D2, PLAAT1, RTN4IP1, DHRS4, GCSH, SLC37A4, CCDC28B, NANOS1, CISD1, C11orf71, MRLN, NUDT8, COX7A1, NDUFA2, CDC37L1, NDUFA7, LYSET, AK1, PHYH, YIPF7, COPS5, LMO1, ESRRA, ANAPC16,
SUCLA2, MRPS16, NDUFB11, GTF3C6, MRPL43, MRPL15, OXSM, ENO3, HSD17B8, SFXN4, COQ5, ECI2, HMGCL, EBAG9, NDUFA5, EMC4, ZDHHC4, HIBADH, C3orf18, SMCO1, SLC25A26, SMDT1, TMEM186, FKBP3, NDUFA1,
TUBA8, MRPS15, MRPL44, UQCRB, MCRIP2, RP11-80H18.3, DMAC1, RILP, MB, LYRM9, MIF4GD, ISCU, NDUFB9, LYSMD2, METTL22, POLB, ALKBH7, CIAO2A, COX14, SELENOW, MRPL20, GPN3, FTCDNL1, CYC1, ANKRD40,
NDUFAF4, ECHS1, NDUFA6, NDUFV2, OSGEPL1, DUSP28, DBNDD2, HINT2, IMPA2, PSMB6, SLC25A11, TOMM7, HIGD1B, FBP2, HEBP2, PGP, NDUFC2, MTRES1, MRPL46, POLR2J, TMEM126A, COQ10A, COQ2, METTL21EP, MACROD1,
ACSM5, MRPS28, MRPL24, MPC2, NKIRAS1, ZMYND12, UQCC2, OR7E47P, NDUFA3, HDDC2, NDUFA12, SAMM50, MAFA, NIPSNAP2, SNX20, PPID, ECSIT, DRG1, CLYBL, AIMP2, NDRG2, BLOC1S1, ASB12, COX6C, POPDC3,
THAP11, COA5, COX6B1, P2RX6P, NABP2, MRPL41, COX5B, COQ6, TOMM40L, COX4I1, CIAO2B, COQ7, ATP23, CUTC, MAF1, NTPCR, PEBP4, GNPAT, RPH3AL, SHISA4, CKM, EIF2B3, ANKRD46, TRPT1, FARS2,
UQCC5, TUSC2, GRHPR, TATDN3, PDHX, SMIM30, SLN, CHCHD3, APOO, TIMM23, C19orf47, EMC3, NPRL2, SDHAF4, RAMP1, ZNF524, HJV, PCMT1, HOXA7, SLC25A20, CISD3, STARD10, MTFR1L, NMNAT3, ACADS
